heparin biosynthetic process (GO:0030210)
Mus musculus, miEAA, GO Annotations indirect mature

microRNAs (21):
mmu-miR-3084-3p, mmu-miR-7052-3p, mmu-miR-210-5p, mmu-miR-92a-3p, mmu-miR-297a-5p, mmu-miR-25-3p, mmu-miR-466q, mmu-miR-6934-3p, mmu-miR-9-5p, mmu-miR-92b-3p, mmu-miR-26a-5p, mmu-miR-30e-5p, mmu-miR-7036a-3p, mmu-miR-7211-5p, mmu-miR-363-3p, mmu-miR-17-5p, mmu-miR-32-5p, mmu-miR-367-3p, mmu-miR-340-5p, mmu-miR-15a-5p, mmu-miR-676-3p
